# GO0001913 t cell mediated cytotoxicity

Organism: Mus musculus
Source: miEAA, miRWalk GO mature

microRNAs (2):
- mmu-miR-17-5p
- mmu-miR-223-3p
